# NKX3-1 (NK3 homeobox 1)

Organism: Homo sapiens
Source: ChEA3 tissue library, fibroblast
Content: genes co-expressed with the factor in samples of this tissue

Co-expressed genes (300):
SPATA4, U2AF1L4, BTBD7P1, LLNLF-187D8.1, SULT1A1, RSRC1, STRIP2, SLC26A4, AC000367.1, DPP6, TRIM72, MOGAT3, SLITRK4, GPLD1, CD226, C16orf54, KLHL30, ZNF333, CACNA1A, TTC39C, LRRC37A, CFAP157, PDE11A, MIA2, EFR3B,
AMER3, LANCL3, MARVELD3, PPM1N, ZNF268, GDPGP1, ZDHHC15, SCUBE1, FBXL17, LYPD4, RSKR, RP5-994D16.11, XKR4, SPATA17, BCDIN3D, STK31, PGBD4, DNASE1, PPIL6, MTHFD2P1, ZNG1E, PCDHB1, HMGN1P14, NOG, ZNF578,
RP11-334E6.2, CNR2, PER2, HIF3A, PRCP, EMX2, TIPE1, KIAA1210, RAB12, CNKSR2, LRRC4C, GPR35, ZSWIM1, GJD2, DCUN1D3, RHD, KCNJ3, TIMM50, LIPH, HTATSF1P1, USF1, MPZL3, ZNF397, RP11-503N18.5, ARHGEF26,
ARID3A, CDKL1, DAW1, ZNF280B, TNFRSF25, RP11-44M6.3, HNRNPA1P54, ADNP, PLD5, MIX23, SUZ12P1, CD3G, RP11-113I24.1, CELF4, RBM22P2, TRIM41, FAM184B, SHOX, PCDH17, SHROOM1, LMO3, ERBB3, ITGAX, SLC25A48, RGS9,
ZC2HC1C, LTB4R, RP11-93O17.2, RBFOX3, CACNA1E, ZBTB20, SFI1, HNRNPA1P40, DCLRE1C, MRPS23, KXD1, FMR1, EYA1, GRM3, BPNT1, PIGX, IL5RA, FGF12, MDGA2, PTGIR, ZNF66, RNF122, RP1-34L19.1, COMMD4, RP11-451G4.2,
CCNC, ZNF652, AC091493.1, CCR4, ZNF570, FGF8, ALG14, GPATCH2, KCNMB1, ELAVL3, RPS3AP46, HAUS5, DR1, RRN3P3, EMP2, TOX4, GPR85, ZNF320, ZNF414, SP110, METTL16, CACNA1D, FBXO48, ADH6, GPR83,
RAB2B, TNFRSF13C, GPALPP1, SRGAP2B, PPARA, ITPRIPL1, MYH7B, PTAFR, ZYG11A, MS4A2, MYOG, FFAR2, SYT14, CRPPA, DAAM1, SCYL3, ZNF527, CADPS, ZNF891, SLC30A7, EFCAB11, MEMO1, LGI1, KCNJ15, CARD8,
C10orf67, PCDH9, RP11-154D6.2, TNIP3, ZNF70, FGF18, RP11-43P5.1, STXBP4, GCM1, ZNF546, ANKRD13D, BROX, SLC35F1, PDGFA, RP11-38O23.4, SLC3A1, STAG2, PCNX2, BTBD9, HOMER2, SDC3, TIAL1, RP11-473P24.2, FAM110B, CELF5,
AC083899.1, GRIN2A, FAM76A, H2BC26, UBTFL9, MON1B, MS4A10, RP4-569D19.5, RP11-111M22.2, KLLN, CASZ1, NIFKP4, RAD52, CDC42SE2, SERAC1, METTL2A, POU2F3, SKIDA1, HDHD3, ACSF3, SLC41A2, CTD-2299E8.1, DENND4A, PRRT2, GCNT3,
NEK5, FCGR2A, FILIP1, MMACHC, BTN3A2, ERCC4, CCDC180, SLITRK5, SLC36A2, HEPACAM, PIAS2, OR7E126P, DOK2, SLC29A4, KHDRBS2, SIX3, RAD51C, SLC60A2P1, CEP152, CTD-2062F14.2, CCNDBP1, ANKS1B, RNASEH2B, PDZD7, CCNL1,
NPAS3, CAMK2B, LIN52, RPSAP48, ZNF26, COL19A1, FAR2P1, B4GALT1, NOCT, GABBR2, EEF1A1P31, VAMP2, DCP1A, FAM124A, ICA1L, TRIM38, BAP1, KSR2, SRCIN1, MIR1915HG, HINT3, KLHL33, CEP41, SCN2B, PAX1,
WNT3, ANKS4B, NEUROD1, FAM234B, BIRC3, OPRK1, ZNF100, RBM23, PAK3, LPIN3, MAFF, SRSF4, SAMD12, FOXP2, PEAK3, PARD6B, TRPM4, RP11-354K4.1, FADS3, PAX5, GPR157, ZNF200, PLEKHA3, RPGRIP1, CD47
